Organism: Homo sapiens
Source: ChEA3 tissue library, liver
Content: genes co-expressed with the factor in samples of this tissue

Co-expressed genes (299):
ZNF510, PUM2, ZKSCAN8, SECISBP2L, KDM2A, TTC17, CDK13, ZNF621, CELF1, DIP2B, SMAD4, TNKS, LATS1, POGZ, ATXN1, DOP1A, GPBP1L1, FRS2, FARP2, SCAF8, ANGEL1, CTNND1, TRPM7, MON2, ATG2B,
BRWD1, AP1G1, DICER1, PTAR1, NR2C2, UBAP1L, CCNT2, RABGAP1, ZKSCAN1, PRDM10, CPSF7, TNKS2, DDX17, UBN2, FOXJ3, SPAG9, DDI2, GSK3B, ITCH, ZNF329, WDR33, MLLT10, MED13, DYRK1A, UBR3,
CLCN5, ZNF507, SIK2, ACVR2B, MTX3, NF1, LRP6, GOLGA1, RBAK, PHF2, TNRC6A, ZBTB44, TSC1, EP400P1, AFDN, ATXN7, ATP13A3, NHLRC2, ZNF318, NPHP3, SPG11, TEX2, MAGI3, ZNF514, IREB2,
DDX42, RALGAPA1, PKN2, IKZF4, KANK1, KANSL1, SP3, CEMIP2, PANK3, MARF1, PCNX1, CEP95, ZNF12, ZCCHC14, ZNF592, ZC3H14, AFF4, REV1, KDM3B, SETD2, ZNF658B, BTAF1, MSL1, ZC3H12C, MKLN1,
FBXW2, MAGOH2P, IPO8, PHLDB2, MYO18A, KANSL1L, MPDZ, WDR59, RALGAPB, ZBTB37, MBTD1, ZNF658, FBXO11, RAPH1, BLTP1, ERLIN2, DDX6, KIAA1217, PIP4K2B, KHNYN, FBXO10, N4BP1, NUFIP2, TBCEL, ZNF189,
ZNF84, MAP3K2, SOCS7, OGA, RNF169, FGD4, ARHGEF12, KLHDC10, MAN2A1, HNRNPUL2, GARRE1, DNHD1, VPS13D, DNAJC19P5, OTUD4, LGR4, URI1, ZNF224, ANKRD17, PAN2, HEATR5B, MTMR4, SETD5, ZNF780B, MYSM1,
RXRB, ZNF418, ENPP1, AFF1, TMEM131, NCOA2, VIRMA, SP1, PSD3, AKAP11, MIB1, PRR14L, ZNF445, EPM2AIP1, DST, PPP1R13B, SIK3, ZNF577, TRANK1, PTPN21, MED23, ZFP91, DMXL1, ZNF700, TAB2,
AHR, B4GALNT2, TRIM66, PHF10, MAPK8, ZFYVE26, ZNF264, CHD6, RP4-682C21.2, RICTOR, GOLGB1, DMTF1, SLC25A27, ZNF776, SERTAD2, OSBP, CEP120, BRD2, FBXO38, PAXBP1, SLC35E2B, RP11-392A14.9, ZNF75D, TENM1, ZFYVE16,
AGO4, PIKFYVE, PLXNB1, OCRL, ZNF248, FMR1, GEN1, ZC3H11A, YTHDC1, ZNF561, FNBP4, ZNF782, NFX1, RABEP1, OTUD3, ZNF217, EPC2, MIA2, PTPRD, ZNF609, TUT4, NIPBL, BRAF, NCOA6, NKTR,
TRIP12, SYNJ1, ZFP14, TNPO2, LPP, STRN, PDE8A, WDFY3, HECTD1, LPAL2, SLC22A5, UBR2, RBFOX2, PCF11, SHPRH, NFYA, VPS54, EPM2A, TUT7, RP1-181J22.1, CAPN7, ZDHHC17, PNISR, SELENOI, GPRASP1,
RELCH, PDS5A, PNN, EML5, ZNF623, RGPD8, PIP5K1A, KANSL3, SUPT6H, ACOX1, ZNF493, LARP4, BAZ2A, PMS2CL, HIVEP1, DUSP16, AMER1, UBE4A, PRPS1P2, ATXN1L, IBTK, SCGB2B2, FHIP2A, ZNF491, KIF1B,
C15orf62, ALS2, MRTFB, ZFP62, PTPRJ, VAV2, SF3B1, RAD23B, WASH5P, ZBTB10, MICAL3, CPLANE1, RBSN, CDK12, GXYLT1, MTUS1, AVIL, TMEM170B, ECPAS, FAN1, RIPK1, KIDINS220, PBX2, SLC7A2

Transcription factor: ZBTB5 (zinc finger and BTB domain containing 5)
